microRNA set: positive regulation of AMPA glutamate receptor clustering (GO:1904719)
Species: Homo sapiens
Database: miEAA, GO Annotations indirect mature

microRNAs (18):
hsa-miR-127-5p, hsa-miR-1279, hsa-miR-132-3p, hsa-miR-154-3p, hsa-miR-192-5p, hsa-miR-215-5p, hsa-miR-4251, hsa-miR-4303, hsa-miR-4329, hsa-miR-4635, hsa-miR-4762-3p, hsa-miR-487a-3p, hsa-miR-5186, hsa-miR-526b-5p, hsa-miR-541-5p, hsa-miR-578, hsa-miR-6761-5p, hsa-miR-7843-3p
